Organism: Homo sapiens
Source: Human Phenotype Ontology gene annotations
Further genes annotated only to more specific terms: 921

Genes with this phenotype in their diseases (2):
- HSD17B10 (hydroxysteroid 17-beta dehydrogenase 10): HSD10 disease, infantile type (ORPHA:391428, occasional)
- PLP1 (proteolipid protein 1): Pelizaeus-Merzbacher disease in female carriers (ORPHA:280229, occasional)

Phenotype: Abnormality of the lower urinary tract
An abnormality of the lower urinary tract.
Identifier: HP:0010936
Parent terms: is a Abnormality of the urinary system
Child terms with annotated genes: Abnormality of the bladder (563); Abnormality of the urethra (490)
